GO term: protein dimerization activity
Species: Danio rerio
Database: Gene Ontology annotations
Description: The formation of a protein dimer, a macromolecular structure consists of two noncovalently associated identical or nonidentical subunits.
Identifier: GO:0046983
Parent terms: is a protein binding
Child terms with annotated genes: protein homodimerization activity (65); protein heterodimerization activity (87)
Aspect: molecular function
Evidence codes: IEA electronic annotation; ISS sequence or structural similarity

Genes annotated directly (4):
- nsmce1 (NSE1 component of SMC5/6 complex): enables, ISS
- hsp90ab1 (heat shock protein 90 alpha family class B member 1): enables, ISS
- hnf1ba (HNF1 homeobox Ba): enables, ISS PMID:15302404
- tcf21 (transcription factor 21): enables, IEA; ISS

Genes annotated directly: enables, IEA (125):
ahr1a, aifm1, ano11, ano1a, ano1b, ano2a, ano2b, ano3, ano5a, ano5b, ano6, ano7, ano9a, arnt, arnt2, ascl1a, ascl1b, asmt, asmtl, atoh1a, atoh1c, atoh7, atoh8, bhlha9, bhlhe22,
bmal1a, bmal1b, bmal2, clocka, clockb, e2f1, e2f2, e2f3, e2f4, e2f5, e2f6, epas1a, fbxw11a, fbxw11b, hand2, helt, her11, her15.2, her2, her4.2, her4.3, her4.4, her4.5, her7, her8.2,
her8a, hes2.1, hey1, hey2, heyl, hif1al, hif1al2, lyl1, max, mef2aa, mef2ab, mef2b, mef2ca, mef2cb, mgaa, mlx, mnta, mntb, msc, msgn1, mxd1, mxd3, mxd4, mxi1, mybl2a,
myca, mycb, mycla, myclb, myf6, myod1, ncoa1, ncoa2, ncoa3, neurod1, neurod2, neurod4, neurod6a, neurod6b, neurog1, npas1, npas2, npas3, npas4a, npas4l, olig1, polr1d, ptf1a, rilp, rilpl1,
rilpl2, scxa, scxb, si:ch211-152f22.4, si:ch211-196c10.13, si:ch211-246m6.4, si:ch211-255f4.13, si:dkey-109j17.5, sim1a, srfa, tal1, tal2, tcf12, tcf23, tcf24, tcf3a, tcf4, tfap4, tfe3b, tfec, usf1, usf2, zbed4, zbed4l2, znf618

Further genes annotated to more specific terms (138):
abtb2a, abtb2b, abtb3a, abtb3b, acod1, apoa1a, atf4a, atp5if1a, atp5if1b, axin1, bnip1a, bnip1b, casp3b, cbfb, cenpf, cenpt, cenpw, cenpx, chuk, cisd2, crppa, dlg4b, dnm1l, drap1, dst,
ern2, exd1, f11r.1, gdnfa, golga5, gpd1l, grpel2, guca1ab.1, h2ax, h2az2a, h3-3a, hif1an, hip1ra, hip1rb, hist1h2a10, hist1h2a4, hist1h2a5, hist2h2l, hist2h3c, hist2h3ca1, hpda, inpp5f, jam3a, jam3b, macroh2a1,
mafga, mafk, mavs, mc5ra, mc5rb, mettl3, mffa, mffb, mfsd1, micu1, miga1, miga2, naa60, nadk2, nfe2, nfyba, nhsl1b, nr6a1a, nr6a1b, or91a3, pafah1b1a, pafah1b1b, park7, parp1, pld6,
pole4, pou5f3, ppp1cb, ppp1cbl, prdm9, qtrt2, rab11fip3, rab11fip4a, rab11fip4b, rabl3, rag1, rbm44, rbpms2a, rnf8, ror2, rragcb, rragd, scrib, sephs1, si:cabz01068815.1, si:ch1073-153i20.5, si:ch1073-159d7.5, si:ch211-113a14.15, si:ch211-113a14.17, si:ch211-113a14.25,
si:ch211-113a14.7, si:ch73-368j24.13, si:ch73-368j24.5, si:dkey-108k21.11, si:dkey-108k21.24, si:dkey-23a13.22, si:dkey-261m9.11, si:dkey-261m9.19, si:dkey-261m9.6, slc51a, sos1, sos2, srgap2, stard3, supt3h, taf3, taf4, taf4b, taf4l, taf6l, taf8, taf9, tarbp2, tbx1, tenm3,
tenm4, terf1, terf2, tpi1a, tpi1b, tpma, tyw5, unm_sa38659, wnt11f2, zdhhc3a, zgc:114046, zgc:173552, zgc:174863
